Organism: Macaca mulatta
Source: Gene Ontology annotations
Aspect: molecular function
Evidence codes: IBA biological aspect of ancestor

Genes annotated directly (3):
- NAPA: enables, IBA
- NAPB: enables, IBA
- NAPG: enables, IBA

GO term: soluble NSF attachment protein activity
Binding to both N-ethylmaleimide-sensitive fusion protein (NSF) and a cis-SNARE complex (i.e. a SNARE complex in which all proteins are associated with the same membrane) and increasing the ATPase activity of NSF, thereby allowing ATP hydrolysis by NSF to disassemble the cis-SNARE complex.
Identifier: GO:0005483
Synonyms: SNAP
Parent terms: is a protein-macromolecule adaptor activity
